# Sarcoma_Lee04_80genes

Organism: Homo sapiens
Source: GeneSigDB
Tissue: Sarcoma
Study organism: Human
Platform: Custom cDNA Array
Source paper: PMID 15492233, TableS31

Supplementary Table 3 List of 80 discriminating genes *clones that were found by DNA sequencing to have a sequence different from the one originally associated with the I.M.A.G.E. clone ID. **genes in the 20 discriminating gene list.

Genes (77):
- ACVR1B (activin A receptor type 1B)
- ADAR (adenosine deaminase RNA specific)
- AP1G1 (adaptor related protein complex 1 subunit gamma 1)
- APBB2 (amyloid beta precursor protein binding family B member 2)
- ARHGDIG (Rho GDP dissociation inhibitor gamma)
- BCL2A1 (BCL2 related protein A1)
- BGLAP (bone gamma-carboxyglutamate protein)
- BMP2 (bone morphogenetic protein 2)
- BPGM (bisphosphoglycerate mutase)
- BRME1 (break repair meiotic recombinase recruitment factor 1)
- CD99L2 (CD99 molecule like 2)
- CDC27 (cell division cycle 27)
- CETN3 (centrin 3)
- CKMT1A (creatine kinase, mitochondrial 1A)
- CKS1B (CDC28 protein kinase regulatory subunit 1B)
- CLDN10 (claudin 10)
- CLN3 (CLN3 lysosomal/endosomal transmembrane protein, battenin)
- COG2 (component of oligomeric golgi complex 2)
- CTDSPL (CTD small phosphatase like)
- DCK (deoxycytidine kinase)
- DFFA (DNA fragmentation factor subunit alpha)
- DVL1 (dishevelled segment polarity protein 1)
- DYRK4 (dual specificity tyrosine phosphorylation regulated kinase 4)
- EDNRB (endothelin receptor type B)
- ERP29 (endoplasmic reticulum protein 29)
- FARSA (phenylalanyl-tRNA synthetase subunit alpha)
- FZD5 (frizzled class receptor 5)
- GMPS (guanosine monophosphate synthase)
- GNL1 (G protein nucleolar 1)
- GPSM1 (G protein signaling modulator 1)
- GRB7 (growth factor receptor bound protein 7)
- HNRNPF (heterogeneous nuclear ribonucleoprotein F)
- HNRNPU (heterogeneous nuclear ribonucleoprotein U)
- HSF2 (heat shock transcription factor 2)
- IFNAR2 (interferon alpha and beta receptor subunit 2)
- KIF5B (kinesin family member 5B)
- KRT6B (keratin 6B)
- LRRC17 (leucine rich repeat containing 17)
- MAPKAPK2 (MAPK activated protein kinase 2)
- MED13 (mediator complex subunit 13)
- MEN1 (menin 1)
- MTX1 (metaxin 1)
- MVP (major vault protein)
- NEDD4 (NEDD4 E3 ubiquitin protein ligase)
- NOMO3 (NODAL modulator 3)
- NONO (non-POU domain containing octamer binding)
- PAK2 (p21 (RAC1) activated kinase 2)
- PDAP1 (PDGFA associated protein 1)
- PDZD2 (PDZ domain containing 2)
- PFDN4 (prefoldin subunit 4)
- PHKB (phosphorylase kinase regulatory subunit beta)
- PIK3CD (phosphatidylinositol-4,5-bisphosphate 3-kinase catalytic subunit delta)
- PMS1 (PMS1 homolog 1, mismatch repair system component)
- POLR2J (RNA polymerase II subunit J)
- PPP6C (protein phosphatase 6 catalytic subunit)
- PSMC4 (proteasome 26S subunit, ATPase 4)
- PTOV1 (PTOV1 extended AT-hook containing adaptor protein)
- PYGL (glycogen phosphorylase L)
- RIT1 (Ras like without CAAX 1)
- SCP2 (sterol carrier protein 2)
- SLN (sarcolipin)
- SURF1 (SURF1 cytochrome c oxidase assembly factor)
- TFAP4 (transcription factor AP-4)
- THOC1 (THO complex subunit 1)
- TNFAIP1 (TNF alpha induced protein 1)
- TNNT3 (troponin T3, fast skeletal type)
- UBE2E1 (ubiquitin conjugating enzyme E2 E1)
- UBE2N (ubiquitin conjugating enzyme E2 N)
- UBL4A (ubiquitin like 4A)
- UNC13B (unc-13 homolog B)
- UQCRFS1 (ubiquinol-cytochrome c reductase, Rieske iron-sulfur polypeptide 1)
- USO1 (USO1 vesicle transport factor)
- USP6NL (USP6 N-terminal like)
- UVRAG (UV radiation resistance associated)
- VEGFB (vascular endothelial growth factor B)
- WEE1 (WEE1 G2 checkpoint kinase)
- ZNF282 (zinc finger protein 282)
